Organism: Macaca mulatta
Source: Gene Ontology annotations
Aspect: biological process
Evidence codes: IEA electronic annotation

Genes annotated directly: involved in, IEA (23):
ASPG, BLOC1S6, CAD, DDC, DIO1, GLDC, GLS, GLS2, GLUD1, GOT1, GOT1L1, GOT2, HDC, HGD, LOC100425407, LOC698302, LOC720345, OTC, PM20D1, SDS, SDSL, SRR, TAT

Further genes annotated to more specific terms (206):
A0A1D5Q0Q7, A0A1D5QU76, A0A5F7ZKX9, AADAT, AARS1, AARS2, AASS, ABAT, ACAD8, ACADSB, ACMSD, ADI1, AFMID, AGMAT, AGXT, AGXT2, AHCY, AHCYL1, AHCYL2, AIMP1, ALDH18A1, ALDH4A1, ALDH5A1, ALDH6A1, ALDH7A1,
AMDHD1, AMT, APIP, ARG1, ARG2, ASL, ASNS, ASNSD1, ASPA, ASRGL1, ASS1, AUH, BAAT, BCAT1, BCAT2, BCKDHA, BCKDHB, BGLAP, BHMT2, BLMH, BPHL, CARNMT1, CARNS1, CARS1, CARS2,
CBS, CDO1, CPS1, CRYM, CTH, CTPS1, CTPS2, DALRD3, DAO, DARS1, DARS2, DBT, DDAH1, DDO, DGLUCY, DLD, DLST, DPEP1, DPYD, EARS2, ECHDC2, ECHS1, ENOPH1, ENOSF1, EPRS1,
ETFA, ETFB, F6ZGT2, FAH, FARS2, FARSA, FARSB, FH, FOLH1, FTCD, GAD1, GAD2, GARS1, GATB, GATC, GCAT, GCDH, GCLC, GCLM, GCSH, GFPT1, GFPT2, GGH, GLUL, GLYAT,
GMPS, GNMT, GPT, GPT2, GSTZ1, HAAO, HAL, HARS1, HARS2, HIBADH, HIBCH, HMGCL, HMGCLL1, HOGA1, HPD, HPDL, HSD17B10, IARS1, IARS2, IDO1, IDO2, IL4I1, IVD, KARS1, KMO,
KYNU, LARS1, LARS2, LGSN, LOC114670386, LOC697008, LOC701437, LOC702037, LOC704978, LOC712203, LOC715687, MARS1, MARS2, MAT1A, MCCC2, MMUT, MRI1, MTAP, MTHFD1, MTHFR, MTR, MTRR, NADSYN1, NAGS, NARS1,
NARS2, NIT2, NMNAT2, NOS1, NOS2, NOS3, NOX4, NOXRED1, OAT, PAH, PARS2, PFAS, PHGDH, PIPOX, PPAT, PPM1K, PRODH, PRODH2, PSAT1, PSPH, PYCR1, PYCR2, PYCR3, QARS1, QPRT,
QRSL1, RARS1, RARS2, RIMKLA, SARS1, SARS2, SEC61A2, SEPHS1, SHMT1, SHMT2, SIRT4, SLC25A2, SLC25A44, TARS1, TARS2, TARS3, TDH, TDO2, TH, TMEM91, TPH1, TPH2, UCP2, UPB1, UROC1,
VARS1, VARS2, WARS1, WARS2, YARS1, YARS2

GO term: amino acid metabolic process
The chemical reactions and pathways involving amino acids, carboxylic acids containing one or more amino groups.
Identifier: GO:0006520
Synonyms: cellular amino acid metabolic process; cellular amino acid metabolism
Parent terms: is a primary metabolic process
Child terms with annotated genes: arginine metabolic process (15); aspartate metabolic process (11); glutamate metabolic process (16); amino acid biosynthetic process (48); amino acid catabolic process (98); aromatic amino acid metabolic process (27); branched-chain amino acid metabolic process (24); carnosine metabolic process (2); amino acid activation (44); proteinogenic amino acid metabolic process (147); non-proteinogenic amino acid metabolic process (37)
